# regulation of interferon-beta production

Organism: Macaca mulatta
Source: Gene Ontology annotations
Aspect: biological process
Evidence codes: IEA electronic annotation

Any process that modulates the frequency, rate, or extent of interferon-beta production.

Genes annotated directly (2):
- RNF216 (ring finger protein 216): involved in, IEA
- TRAF3 (TNF receptor associated factor 3): involved in, IEA

Further genes annotated to more specific terms (45):
POLR3F, POLR3A, OAS1, DHX35, TLR9, PTPN11, POLR3C, TOMM70, PTPRS, OAS3, IRF1, IRF5, POLR3B, MORC3, TRIM65, REL, TRAIP, LILRB1, PTPN22, TBK1, ISG15, DDX3X, TLR8, PYCARD, HMGB2,
ARRDC4, DHX9, YY1, IRF7, RIGI, RELB, POLR3G, TLR4, RNF135, STING1, TLR7, OAS2, PPM1B, HSP90AA1, CACTIN, POLR3D, MAVS, TLR3, RIOK3, IRF3

Identifier: GO:0032648
Synonyms: regulation of IFN-beta production
Parent terms: is a regulation of type I interferon production
Regulates: regulates interferon-beta production
Child terms with annotated genes: negative regulation of interferon-beta production (10); positive regulation of interferon-beta production (35)
